Organism: Drosophila melanogaster
Source: Alliance of Genome Resources disease annotations
Evidence codes: IEA electronic annotation

Associated genes (81):
- santa-maria (scavenger receptor acting in neural tissue and majority of rhodopsin is absent): implicated, CEA (santa-maria<1>) PMID:22939627
- nrv3 (nervana 3): marker via orthology, IEA based on Atp1b1 (Rno)
- PNPase (Polynucleotide phosphorylase): implicated via orthology, IEA based on PNPT1 (Hsa)
- ItgaPS4 (Integrin alphaPS4 subunit): implicated via orthology, IEA based on ITGA2 (Hsa)
- pins (partner of inscuteable): implicated via orthology, IEA based on GPSM2 (Hsa)
- CG2972 (uncharacterized protein): marker via orthology, IEA based on Nob1 (Rno)
- Sod3 (Superoxide dismutase 3): implicated via orthology, IEA based on SOD1 (Hsa)
- Zmynd10 (Zinc finger MYND-type containing 10): implicated, CEA (P{EPgy2}Zmynd10<EY10866>) PMID:22939627
- Tmtc1 (Transmembrane O-mannosyltransferase targeting cadherins 1): implicated via orthology, IEA based on TMTC2 (Hsa)
- nrv2 (nervana 2): marker via orthology, IEA based on Atp1b1 (Rno)
- GstT4 (Glutathione S transferase T4): implicated via orthology, IEA based on GSTT1 (Hsa)
- Dnai2 (dynein, axonemal, intermediate chain 2): implicated, CEA (Mi{ET1}Dnai2<MB06262>) PMID:22939627
- Ncc69 (sodium chloride cotransporter 69): implicated via orthology, IEA based on SLC12A2 (Hsa) | marker via orthology, IEA based on Slc12a2 (Rno)
- CG12531 (uncharacterized protein): implicated via orthology, IEA based on Slc7a14 (Mmu)
- CG7560 (uncharacterized protein): implicated via orthology, IEA based on MTHFR (Hsa)
- Dhc93AB (Dynein heavy chain at 93AB): implicated, CEA (Mi{ET1}Dhc93AB<MB05444>) PMID:22939627
- CG3355 (uncharacterized protein): implicated via orthology, IEA based on TMPRSS3 (Hsa)
- Bhmt (Betaine-homocysteine S-methyltransferase): implicated via orthology, IEA based on MTR (Hsa)
- CG13887 (uncharacterized protein): implicated via orthology, IEA based on BCAP31 (Hsa)
- KCNQ (KCNQ potassium channel): implicated via orthology, IEA based on KCNQ4 (Hsa)
- Vps33B (Vacuolar protein sorting 33B): implicated via orthology, IEA based on VPS33B (Hsa)
- Ccs (Copper chaperone for superoxide dismutase): implicated via orthology, IEA based on CCS1 (Sce)
- Cont (Contactin): marker via orthology, IEA based on Cntn1 (Rno)
- GstT3 (Glutathione S transferase T3): implicated via orthology, IEA based on GSTT1 (Hsa)
- Cbp53E (Calbindin 53E): marker via orthology, IEA based on Calb1 (Rno)
- Prestin (prestin): marker via orthology, IEA based on Slc26a5 (Rno) | implicated via orthology, IEA based on SLC26A5 (Hsa)
- Cad87A (Cadherin 87A): implicated via orthology, IEA based on CDH23 (Hsa)
- Sod1 (Superoxide dismutase 1): implicated via orthology, IEA based on SOD1 (Hsa)
- Rh6 (Rhodopsin 6): implicated, CEA (Rh6<1>) PMID:22939627
- NKCC (sodium potassium chloride cotransporter): marker via orthology, IEA based on Slc12a2 (Rno)
- Hsc70-1 (Heat shock protein 70 cognate 1): implicated via orthology, IEA based on HSPA1A (Hsa), HSPA1B (Hsa)
- Naa80 (N(alpha)-acetyltransferase 80): implicated via orthology, IEA based on NAA80 (Hsa)
- Dnaaf4 (Dynein axonemal assembly factor 4): implicated, CEA (PBac{3HPy<+>}Dnaaf4<C247>) PMID:22939627
- CG15130 (uncharacterized protein): implicated via orthology, IEA based on TMIE (Hsa)
- CG8916 (uncharacterized protein): marker via orthology, IEA based on Gabra1 (Rno)
- bnl (branchless): implicated via orthology, IEA based on FGF3 (Hsa)
- Gad1 (Glutamic acid decarboxylase 1): marker via orthology, IEA based on Gad1 (Rno)
- GstT1 (Glutathione S transferase T1): implicated via orthology, IEA based on GSTT1 (Hsa)
- Gpxl (Glutathione peroxidase-like): implicated via orthology, IEA based on GPX3 (Hsa)
- Atpalpha (Na pump alpha subunit): implicated via orthology, IEA based on ATP1A3 (Hsa) | marker via orthology, IEA based on Atp1a1 (Rno)
- Tmc (Transmembrane channel-like): implicated via orthology, IEA based on TMC1 (Hsa)
- tko (technical knockout): implicated, CEA (tko<25t>) PMID:11560901
- CaMKII (Calcium/calmodulin-dependent protein kinase II): marker via orthology, IEA based on Camk2a (Rno), Camk2b (Rno)
- ck (crinkled): implicated via orthology, IEA based on MYO7A (Hsa)
- Myo95E (Myosin 95E): implicated via orthology, IEA based on MYO1A (Hsa)
- JhI-21 (Juvenile hormone Inducible-21): implicated via orthology, IEA based on Slc7a8 (Mmu)
- GstT2 (Glutathione S transferase T2): implicated via orthology, IEA based on GSTT1 (Hsa)
- CatB (Catalase B): implicated via orthology, IEA based on CAT (Hsa) | marker via orthology, IEA based on Cat (Rno); IEA based on CAT (Hsa)
- Rh5 (Rhodopsin 5): implicated, CEA (Rh5<2>) PMID:22939627
- Spn28Dc (Serpin 28Dc): implicated via orthology, IEA based on SERPINE1 (Hsa)
- qm (quemao): implicated via orthology, IEA based on GGPS1 (Hsa)
- CG10939 (uncharacterized protein): implicated via orthology, IEA based on nherf1a (Dre)
- RnrS (Ribonucleoside diphosphate reductase small subunit): implicated via orthology, IEA based on RRM2B (Hsa)
- jar (jaguar): implicated via orthology, IEA based on MYO6 (Hsa)
- Arr2 (Arrestin 2): implicated, CEA (Arr2<5>) PMID:22939627
- sky (skywalker): implicated via orthology, IEA based on TBC1D24 (Hsa)
- IleRS-m (Isoleucyl-tRNA synthetase, mitochondrial): implicated via orthology, IEA based on IARS2 (Hsa)
- nrv1 (nervana 1): marker via orthology, IEA based on Atp1b1 (Rno)
- Ogg1 (8-oxoguanine DNA glycosylase): implicated via orthology, IEA based on OGG1 (Hsa)
- Arc2 (Activity-regulated cytoskeleton associated protein 2): marker via orthology, IEA based on Arc (Rno)
- ClC-a (Chloride channel-a): implicated via orthology, IEA based on CLCNKA (Hsa)
- Myo10A (Myosin 10A): implicated via orthology, IEA based on MYO15A (Hsa)
- grn (grain): implicated via orthology, IEA based on GATA3 (Hsa)
- scb (scab): implicated via orthology, IEA based on ITGA2 (Hsa)
- Irk3 (Inwardly rectifying potassium channel 3): marker via orthology, IEA based on Kcnj10 (Rno)
- inaD (inactivation no afterpotential D): implicated, CEA (inaD<T1>) PMID:22939627
- zip (zipper): implicated via orthology, IEA based on MYH9 (Hsa); IEA based on MYH14 (Hsa), MYH9 (Hsa)
- CG4613 (uncharacterized protein): implicated via orthology, IEA based on TMPRSS3 (Hsa)
- wfs1 (wolfram syndrome 1): implicated via orthology, IEA based on WFS1 (Hsa)
- Dhc1 (Dynein heavy chain 1): implicated, CEA (P{SUPor-P}Dhc1<KG02504>) PMID:22939627
- Nos (Nitric oxide synthase): implicated via orthology, IEA based on NOS3 (Hsa)
- CG10621 (uncharacterized protein): implicated via orthology, IEA based on MTR (Hsa)
- eya (eyes absent): implicated via orthology, IEA based on EYA4 (Hsa)
- Ctl2 (Choline transporter-like 2): implicated via orthology, IEA based on slc44a4 (Dre)
- Sod2 (Superoxide dismutase 2 (Mn)): implicated via orthology, IEA based on SOD2 (Hsa) | marker via orthology, IEA based on Sod2 (Rno)
- Tmtc2 (Transmembrane O-mannosyltransferase targeting cadherins 2): implicated via orthology, IEA based on TMTC2 (Hsa)
- dia (diaphanous): implicated via orthology, IEA based on DIAPH1 (Hsa)
- dysc (dyschronic): implicated via orthology, IEA based on WHRN (Hsa)
- ato (atonal): implicated, CEA (ato<1>|Df(3R)p13) PMID:22939627
- org-1 (optomotor-blind-related-gene-1): implicated via orthology, IEA based on TBX1 (Hsa)
- Cat (Catalase): implicated via orthology, IEA based on CAT (Hsa) | marker via orthology, IEA based on CAT (Hsa); IEA based on Cat (Rno)

Further genes annotated to more specific terms (130):
- acj6 (abnormal chemosensory jump 6)
- Act42A (Actin 42A)
- Act57B (Actin 57B)
- Act5C (Actin 5C)
- Act79B (Actin 79B)
- Act87E (Actin 87E)
- Act88F (Actin 88F)
- AIF (Apoptosis inducing factor)
- amos (absent MD neurons and olfactory sensilla)
- Arp53D (Actin-related protein 53D)
- aru (arouser)
- AsnRS-m (Asparaginyl-tRNA synthetase, mitochondrial)
- Bcs1 (Bcs1 chaperone)
- Bdp1 (B double prime 1)
- Cad88C (Cadherin 88C)
- Cad99C (Cadherin 99C)
- Cdc14 (Cell division cycle 14)
- CG10283 (uncharacterized protein)
- CG1103 (uncharacterized protein)
- CG12010 (uncharacterized protein)
- CG12206 (uncharacterized protein)
- CG14694 (uncharacterized protein)
- CG15531 (uncharacterized protein)
- CG17036 (uncharacterized protein)
- CG2246 (uncharacterized protein)
- CG3021 (uncharacterized protein)
- CG31559 (uncharacterized protein)
- CG34132 (uncharacterized protein)
- CG3860 (uncharacterized protein)
- CG42302 (uncharacterized protein)
- CG4301 (uncharacterized protein)
- CG4872 (uncharacterized protein)
- CG5921 (uncharacterized protein)
- CG6574 (uncharacterized protein)
- CG8197 (uncharacterized protein)
- CG8630 (uncharacterized protein)
- CG8907 (uncharacterized protein)
- CG9743 (uncharacterized protein)
- CG9747 (uncharacterized protein)
- CG9981 (uncharacterized protein)
- Cib2 (Calcium and integrin binding family member 2)
- Cisd2 (CDGSH iron sulfur domain 2)
- Clic (Chloride intracellular channel)
- clos (closca)
- Col4a1 (Collagen type IV alpha 1)
- dare (defective in the avoidance of repellents)
- Desat1 (Desaturase 1)
- Desat2 (Desaturase 2)
- didum (dilute class unconventional myosin)
- Dll (Distal-less)
- dos (daughter of sevenless)
- drk (downstream of receptor kinase)
- dtn (detonator)
- Ent1 (Equilibrative nucleoside transporter 1)
- Eph (Eph receptor tyrosine kinase)
- ERR (estrogen-related receptor)
- f (forked)
- Fad2 (Fad2)
- Fim (Fimbrin)
- fus (fusilli)
- futsch (futsch)
- fwd (four wheel drive)
- grh (grainy head)
- gsb (gooseberry)
- gsb-n (gooseberry-neuro)
- HisRS (Histidyl-tRNA synthetase)
- Hml (Hemolectin)
- homer (homer)
- Hpr1 (Hpr1)
- iav (inactive)
- Irk2 (Inwardly rectifying potassium channel 2)
- kek4 (kekkon 4)
- kermit (kermit)
- Klc (Kinesin light chain)
- l(1)G0196 (lethal (1) G0196)
- lab (labial)
- Lim3 (Lim3)
- Lmx1a (LIM homeobox transcription factor 1 alpha)
- LysRS (Lysyl-tRNA synthetase)
- Mcm2 (Minichromosome maintenance 2)
- mfr (misfire)
- mgl (Megalin)
- Mitf (mitf)
- Moe (Moesin)
- MRP (Multidrug-Resistance like Protein 1)
- nan (nanchung)
- Ndae1 (Na[+]-driven anion exchanger 1)
- ninaC (neither inactivation nor afterpotential C)
- Nipped-A (Nipped-A)
- Nmnat (Nicotinamide mononucleotide adenylyltransferase)
- Opa1 (Optic atrophy 1)
- osp (outspread)
- Pde1c (Phosphodiesterase 1c)
- Pex1 (Peroxin 1)
- PMCA (plasma membrane calcium ATPase)
- prd (paired)
- Prps (Phosphoribosyl pyrophosphate synthetase)
- Rab27 (Rab27)
- Rbcn-3A (Rabconnectin-3A)
- Rift (Riboflavin transporter)
- Ror (Ror)
- rut (rutabaga)
- salm (spalt major)
- salr (spalt-related)
- Sans (Scaffold protein containing ankyrin repeats and SAM domain)
- SelR (Selenoprotein R)
- so (sine oculis)
- spin (spinster)
- Spn55B (Serpin 55B)
- Su(Tpl) (Suppressor of Triplolethal)
- Syx1A (Syntaxin 1A)
- Tim13 (Tim13)
- Tim8 (Tim8)
- tj (traffic jam)
- Tmem43 (Transmembrane protein 43)
- Tmhs (Tetraspan membrane protein in hair cell stereocilia)
- Tmtc4 (Transmembrane O-mannosyltransferase targeting cadherins 4)
- Ubr1 (Ubr1 ubiquitin ligase)
- VGlut (Vesicular glutamate transporter)
- Vha100-1 (Vacuolar H[+] ATPase 100kD subunit 1)
- Vha100-2 (Vacuolar H[+] ATPase 100kD subunit 2)
- Vha100-3 (Vacuolar H[+] ATPase 100kD subunit 3)
- Vha100-4 (Vacuolar H[+] ATPase 100kD subunit 4)
- Vha100-5 (Vacuolar H[+] ATPase 100kD subunit 5)
- Vha55 (Vacuolar H[+]-ATPase 55kD subunit)
- vkg (viking)
- vsg (visgun)
- vvl (ventral veins lacking)
- Wbp2 (WW domain binding protein 2)
- yki (yorkie)

Disease: sensorineural hearing loss
An inner ear disease that is characterized by hearing loss resulting from damage to the cochlea, auditory nerve and/or brainstem.
Identifier: DOID:10003
Synonyms: central hearing loss; cochlear hearing loss; perceptive deafness; perceptive hearing loss; perceptive hearing loss or deafness; sensorineural deafness
Parent terms: is a inner ear disease; is a Hearing Loss
Child terms with annotated genes: Usher syndrome (11); autosomal dominant nonsyndromic deafness (54); autosomal recessive nonsyndromic deafness (54); X-linked nonsyndromic deafness (6); Bjornstad syndrome (1); Athabaskan brainstem dysgenesis syndrome (1); Brown-Vialetto-Van Laere syndrome (1); Townes-Brocks syndrome (2); cortical deafness (11); EAST syndrome (2); MYH-9 related disease (1); Pendred syndrome (1); Griscelli syndrome (2); hypoparathyroidism-deafness-renal disease syndrome (1); combined pituitary hormone deficiency 3 (1); autosomal recessive distal renal tubular acidosis 3 with or without sensorineural hearing loss (5); early-childhood-onset neurodegeneration with retinitis pigmentosa, sensorineural hearing loss, and demyelinating peripheral neuropathy (1); Heimler syndrome 1 (1); split hand-foot malformation 1 with sensorineural hearing loss (1); ocular albinism with sensorineural deafness (1); thiamine-responsive megaloblastic anemia syndrome (3); Donnai-Barrow syndrome (1); Bartter disease type 4b (1); Charcot-Marie-Tooth disease X-linked recessive 4 (1); dilated cardiomyopathy 1J (1); Wolfram syndrome 2 (1); uveal coloboma-cleft lip and palate-intellectual disability (1); histiocytosis-lymphadenopathy plus syndrome (1); craniofacial-deafness-hand syndrome (3); dominant optic atrophy plus syndrome (1); DOORS syndrome (1); high myopia-sensorineural deafness syndrome (1); Ayme-Gripp syndrome (1); aminoglycoside-induced deafness (1); spondyloepiphyseal dysplasia, sensorineural hearing loss, intellectual developmental disorder, and Leber congenital amaurosis (1); Johanson-Blizzard syndrome (1)
